prednisone CTD 00006606
Homo sapiens, Enrichr library DSigDB

Set type: genes related to a drug: targets, kinase assay hits, perturbation signatures and literature links
Resource: http://tanlab.ucdenver.edu/DSigDB/DSigDBv1.0/

Genes (35):
IL12B, CYP3A4, CYP2D6, IFNG, HIF1A, TNF, ESR1, IL13, GSTM1, SERPINC1, CCL13, CYP2C9, CDKN2A, IL12A, PLAT, NR3C1, SLC22A2, PYGM, AR, HSD17B10, TYMS, IL5, IL4, VDR, ABCB1,
CDKN1B, A2M, RB1, POMC, CYP1A2, CDKN1A, TGFB1, CCL11, ABCC3, CDKN2B
